GO term: positive regulation of heart rate
Species: Drosophila melanogaster
Database: Gene Ontology annotations
Description: Any process that activates or increases the frequency or rate of heart contraction.
Identifier: GO:0010460
Parent terms: is a regulation of heart rate; is a positive regulation of heart contraction
Aspect: biological process
Evidence codes: IDA direct assay; IMP mutant phenotype

Genes annotated directly (3):
- Proc (Proctolin): involved in, IMP PMID:14750150
- CCAP (Crustacean cardioactive peptide): involved in, IDA PMID:15898062
- Trhn (Tryptophan hydroxylase neuronal): acts upstream of, IMP PMID:17376153
